Organism: Schizosaccharomyces pombe
Source: Gene Ontology annotations
Aspect: molecular function
Evidence codes: IBA biological aspect of ancestor; IDA direct assay; IEA electronic annotation; IMP mutant phenotype; ISO sequence orthology; ISS sequence or structural similarity; TAS traceable author statement

Genes annotated directly (8):
- ste24 (zinc metalloprotease Ste24): enables, IEA
- rce1 (CAAX prenyl protease): enables, IEA
- ubp5 (ubiquitin hydrolase Ubp5): enables, IDA (has input sde2) PMID:28947618; IEA
- ubp15 (ubiquitin hydrolase Ubp15): enables, IDA (has input sde2) PMID:28947618; IEA
- iph1 (metallopeptidase): enables, IEA
- isp6 (vacuolar serine protease Isp6): enables, IMP PMID:25803873
- mmp2: enables, IBA; IEA
- cut1 (separase): enables, TAS (has input rad21; part of mitotic sister chromatid separation) PMID:12390246; IMP (has input rec8; part of meiotic chromosome separation) PMID:14532136

Genes annotated directly: contributes to, ISS (6):
pre4, pam1, scl1, pre8, pre9, pre6

Genes annotated directly: enables, IBA (4):
- pup1 (proteasome core particle subunit beta 2)
- mmp1
- pre3 (proteasome core particle subunit beta 1 Pre3)
- pts1 (proteasome core particle subunit beta 5)

Genes annotated directly: contributes to, ISO (5):
- pre1 (proteasome core particle subunit beta 4)
- pup2 (proteasome core particle subunit alpha 5 Pup2)
- pre10 (proteasome core particle subunit alpha 7 Pre10)
- pre5 (proteasome core particle subunit alpha 6 Pre5)
- pup3 (proteasome core particle subunit beta 3 Pup3)

Further genes annotated to more specific terms (34):
atg4, atp23, cym1, dpp2, gaa1, gpi8, htr11, htr12, krp1, lon1, mde10, mud1, oct1, oma1, pca1, ppp16, psp3, qcr1, rbd1, rbd2, rbd3, rbd4, sdd3, sec11, SPOM_SPAC823.09C,
sxa1, tpp2, ulp1, ulp2, wss1, yme1, ypf1, yps1, yta12

GO term: endopeptidase activity
Catalysis of the hydrolysis of internal, alpha-peptide bonds in a polypeptide chain.
Identifier: GO:0004175
Parent terms: is a peptidase activity
Child terms with annotated genes: aspartic-type endopeptidase activity (4); cysteine-type endopeptidase activity (7); metalloendopeptidase activity (15); serine-type endopeptidase activity (16); threonine-type endopeptidase activity (3); signal peptidase activity (2)
